Set: MAGEB10
Species: Homo sapiens
Database: Enrichr library BioPlex 2017
Set type: proteins that physically interact with the named protein or belong to its complex
Resource: http://bioplex.hms.harvard.edu/

Genes (49):
BRIX1, C1QBP, C8orf33, CDKN2AIP, CEBPZ, CENPV, DDX31, DDX56, FARSB, GOLGA2, GTPBP10, GTPBP4, H2AC11, H2AX, LLPH, LYAR, MAGEA10, MAGEB4, MAGEC2, MRTO4, MYBBP1A, NOC2L, NOC3L, NOP2, NSMCE1,
PRKRA, PUM3, RPF1, RPL10A, RPL13, RPL15, RPL17, RPL18A, RPL26L1, RPL3, RPL32, RPL4, RPL5, RPL6, RPL7, RPL7L1, RPLP0, RPLP2, RPS13, RRP1B, RSL24D1, SDAD1, SPTY2D1, STAU1
